# Chromophil renal cell carcinoma

Organism: Homo sapiens
Source: Enrichr library Rare Diseases AutoRIF Gene Lists
Set type: genes associated with a disease
Resource: https://amp.pharm.mssm.edu/geneshot/

Genes (106):
- ABCB1 (ATP binding cassette subfamily B member 1)
- ABCG2 (ATP binding cassette subfamily G member 2 (JR blood group))
- ALK (ALK receptor tyrosine kinase)
- AMACR (alpha-methylacyl-CoA racemase)
- ASL (argininosuccinate lyase)
- ATM (ATM serine/threonine kinase)
- AXL (AXL receptor tyrosine kinase)
- BAD (BCL2 associated agonist of cell death)
- BAP1 (BRCA1 associated deubiquitinase 1)
- BAX (BCL2 associated X, apoptosis regulator)
- BCL2 (BCL2 apoptosis regulator)
- BCR (BCR activator of RhoGEF and GTPase)
- BID (BH3 interacting domain death agonist)
- BIRC5 (baculoviral IAP repeat containing 5)
- BRAF (B-Raf proto-oncogene, serine/threonine kinase)
- BRCA1 (BRCA1 DNA repair associated)
- CA9 (carbonic anhydrase 9)
- CASP3 (caspase 3)
- CASP8 (caspase 8)
- CCK (cholecystokinin)
- CCND1 (cyclin D1)
- CD274 (CD274 molecule)
- CD34 (CD34 molecule)
- CD4 (CD4 molecule)
- CD44 (CD44 molecule (IN blood group))
- CD68 (CD68 molecule)
- CDH1 (cadherin 1)
- CDK4 (cyclin dependent kinase 4)
- CDKN1A (cyclin dependent kinase inhibitor 1A)
- CDKN2A (cyclin dependent kinase inhibitor 2A)
- CEACAM5 (CEA cell adhesion molecule 5)
- CRP (C-reactive protein)
- CTLA4 (cytotoxic T-lymphocyte associated protein 4)
- CTNNB1 (catenin beta 1)
- CXCR4 (C-X-C motif chemokine receptor 4)
- EGFR (epidermal growth factor receptor)
- EPCAM (epithelial cell adhesion molecule)
- ERBB2 (erb-b2 receptor tyrosine kinase 2)
- EZH2 (enhancer of zeste 2 polycomb repressive complex 2 subunit)
- FADD (Fas associated via death domain)
- FH (fumarate hydratase)
- FLCN (folliculin)
- FLT3 (fms related receptor tyrosine kinase 3)
- FOXP3 (forkhead box P3)
- GAN (gigaxonin)
- GATA3 (GATA binding protein 3)
- HGF (hepatocyte growth factor)
- HIF1A (hypoxia inducible factor 1 subunit alpha)
- HK2 (hexokinase 2)
- HP (haptoglobin)
- IL2 (interleukin 2)
- JAK2 (Janus kinase 2)
- KDM5C (lysine demethylase 5C)
- KDR (kinase insert domain receptor)
- KIT (KIT proto-oncogene, receptor tyrosine kinase)
- KY (kyphoscoliosis peptidase)
- MARCO (macrophage receptor with collagenous structure)
- MDM2 (MDM2 proto-oncogene)
- MITF (melanocyte inducing transcription factor)
- MKI67 (marker of proliferation Ki-67)
- MMP2 (matrix metallopeptidase 2)
- MMP9 (matrix metallopeptidase 9)
- MOS (MOS proto-oncogene, serine/threonine kinase)
- MTOR (mechanistic target of rapamycin kinase)
- MYC (MYC proto-oncogene, bHLH transcription factor)
- NODAL (nodal growth differentiation factor)
- OSCAR (osteoclast associated Ig-like receptor)
- PAX8 (paired box 8)
- PBRM1 (polybromo 1)
- PCNA (proliferating cell nuclear antigen)
- PDCD1 (programmed cell death 1)
- PDGFRB (platelet derived growth factor receptor beta)
- PIK3CA (phosphatidylinositol-4,5-bisphosphate 3-kinase catalytic subunit alpha)
- PKD2 (polycystin 2, transient receptor potential cation channel)
- POLE (DNA polymerase epsilon, catalytic subunit)
- POR (cytochrome p450 oxidoreductase)
- PRCC (proline rich mitotic checkpoint control factor)
- PTEN (phosphatase and tensin homolog)
- PTGS2 (prostaglandin-endoperoxide synthase 2)
- REN (renin)
- RET (ret proto-oncogene)
- RHO (rhodopsin)
- SDHA (succinate dehydrogenase complex flavoprotein subunit A)
- SDHB (succinate dehydrogenase complex iron sulfur subunit B)
- SDHD (succinate dehydrogenase complex subunit D)
- SETD2 (SET domain containing 2, histone lysine methyltransferase)
- SMARCB1 (SWI/SNF related BAF chromatin remodeling complex subunit B1)
- SRC (SRC proto-oncogene, non-receptor tyrosine kinase)
- SRM (spermidine synthase)
- SRMS (src-related kinase lacking C-terminal regulatory tyrosine and N-terminal myristylation sites)
- STAT3 (signal transducer and activator of transcription 3)
- TERT (telomerase reverse transcriptase)
- TFE3 (transcription factor binding to IGHM enhancer 3)
- TFEB (transcription factor EB)
- TGFB1 (transforming growth factor beta 1)
- TLE5 (TLE family member 5, transcriptional modulator)
- TNF (tumor necrosis factor)
- TP53 (tumor protein p53)
- TRAC (T cell receptor alpha constant)
- TSC1 (TSC complex subunit 1)
- TSC2 (TSC complex subunit 2)
- VEGFA (vascular endothelial growth factor A)
- VHL (von Hippel-Lindau tumor suppressor)
- VIP (vasoactive intestinal peptide)
- WT1 (WT1 transcription factor)
- ZEB1 (zinc finger E-box binding homeobox 1)
